Organism: Homo sapiens
Source: DSigDB
Evidence: text mining of abstracts

Genes named with it (6):
- HK1 (hexokinase 1): PMID 22220513, 21915266, 21747056, 24944189, 20840535, 23977150
- GYPE (glycophorin E (MNS blood group)): PMID 22981363, 22981363, 22981363, 22981363, 22981363, 22981363
- SLC25A20 (solute carrier family 25 member 20): PMID 22157126, 23440208, 24747835, 23750799, 24605816, 23562623
- KCNQ3 (potassium voltage-gated channel subfamily Q member 3): PMID 20132415, 20584905, 23352759, 23650395, 23251762, 23977150
- KCNQ2 (potassium voltage-gated channel subfamily Q member 2): PMID 21087654, 21599837, 23002961, 22428574, 20060846, 21838927
- GJB3 (gap junction protein beta 3): PMID 21087654, 24073284, 24956197, 24120659, 24120659, 23707187

Compound: Retigabine
